GTPase regulator activity
Caenorhabditis elegans, Gene Ontology annotations

Binds to and modulates the activity of a GTPase.

Identifier: GO:0030695
Parent terms: is a nucleoside-triphosphatase regulator activity
Child terms with annotated genes: guanyl-nucleotide exchange factor activity (75); GDP-dissociation inhibitor activity (7); GTPase inhibitor activity (1); GTPase activator activity (81)
Aspect: molecular function
Evidence codes: IDA direct assay; IEA electronic annotation; ISS sequence or structural similarity

Genes annotated directly (5):
- gpr-2 (G-protein regulator 2): enables, IEA
- ags-3 (Activator of G protein signaling;TPR_REGION domain-containing protein;Tetratricopeptide repeat protein 28): enables, IEA
- gpr-1 (G-protein regulator 1): enables, IEA
- rgl-1 (Ral guanine nucleotide dissociation stimulator-like 1): enables, ISS PMID:21238927
- rga-1 (Rho GTPase-activating protein 68F;Rho-GAP domain-containing protein): enables, IDA PMID:15659649

Further genes annotated to more specific terms (155):
rga-9, tbc-18, T04C9.1, gei-1, git-1, mon-2, depd-5, C37C3.2, M01F1.9, uig-1, R05G6.10, tbc-6, rhi-1, rga-2, tbc-14, F23H11.4, lmtr-2, gbf-1, eif-2Bdelta, rgs-3, frm-3, rga-8, gap-2, rhgf-2, tiam-1,
rme-6, F53A10.2, ced-9, eif-2Balpha, rhgf-1, lst-6, trpp-4, rin-1, rbg-1, smap-1, rgs-2, hum-7, trpp-1, rei-1, tag-77, cnt-1, tbc-13, rgef-1, rei-2, F53H1.3, rgs-8.2, sam-4, eef-1B.2, eif-2Bbeta, egl-10,
smgl-1, Y34B4A.4, rfgp-1, syd-1, sipa-1, sec-61.B, rga-5, tbc-11, ran-2, eat-16, tbck-1, flcn-1, rgs-8.1, sand-1, trpp-3, tbcd-1, sec-12, tag-52, rep-1, rme-4, rgs-4, eif-2Bepsilon, trpp-10, eef-1B.1, exc-5,
mtm-5, ZK970.8, prhg-1, tbc-19, alfa-1, rgs-11, unc-89, lgl-1, cyk-4, efa-6, grp-1, gdi-1, R06F6.8, W09G3.7, tbc-8, rabi-1, plc-1, ric-8, epac-1, spv-1, rgs-9, rgs-7, trpp-9, rabx-5, srgp-1,
rgs-10, rhgf-3, osg-1, cgef-1, tbc-17, rfgp-2, tsfm-1, Y106G6G.2, tbc-2, eat-17, rga-4, lmtr-5, agef-1, rlbp-1, dock-11, rabn-5, ephx-1, tag-325, tbc-16, ccz-1, sec-23, rga-6, nprl-2, F46H5.4, sos-1,
tbc-10, gap-1, tbc-9, ect-2, pxf-1, cnt-2, aex-3, denn-4, tbc-12, pes-7, hgap-1, pix-1, hgap-2, dnbp-1, eif-2Bgamma, tbc-20, gbas-1, rbg-3, rpi-2, rrc-1, chin-1, rgs-6, bris-1, tbc-3, rgs-1,
rga-3, pac-1, vav-1, gapr-1, tom-1
